# Peroxisomal targeting system (PTS)

Organism: Drosophila melanogaster
Source: FlyBase gene groups

Peroxisomal ubiquitin ligase retrotranslocon complex (PEX-RT) (3):
Pex10, Pex12, Pex2

Peroxisomal cargo receptors (PEX-CAR) (2):
- Pex7 (Peroxin 7)
- Pex5 (Peroxin 5)

Peroxisomal docking and translocation module (PEX-DTM) (2):
Pex13, Pex14

Peroxisomal membrane protein insertion factors (PMP-IN) (3):
- Pex16 (Peroxin 16)
- Pex3 (Peroxin 3)
- Pex19 (Peroxin 19)

Peroxisomal membrane extraction complex (PEX-MEC) (2):
Pex1 Pex6

Identifier: FBgg0001953
Parent terms: subgroup of Protein translocases (PTMI)
Child terms with annotated genes: Peroxisomal ubiquitin ligase retrotranslocon complex (PEX-RT) (3); Peroxisomal cargo receptors (PEX-CAR) (2); Peroxisomal docking and translocation module (PEX-DTM) (2); Peroxisomal membrane protein insertion factors (PMP-IN) (3); Peroxisomal membrane extraction complex (PEX-MEC) (2)
